DIP2A (Homo sapiens): relations recorded in curated interaction databases

DIP2A interacts with AATK (IntAct/BioGRID) [PMID 35384245]; ADAMTSL4 (IntAct/BioGRID) [PMID 25416956]; ANPEP (BioGRID) [PMID 34709727]; APEX1 (BioGRID) [PMID 28986522]; AQP9 (BioGRID) [PMID 33961781]; ATG16L1 (BioGRID) [PMID 37689310]; ATOSB (IntAct/BioGRID) [PMID 25416956]; ATXN10 (IntAct) [PMID 32814053]; BMP2 (IntAct) [PMID 20860622]; BTN2A1 (BioGRID) [PMID 26186194]; C11orf52 (BioGRID) [PMID 34079125]; C3orf52 (BioGRID) [PMID 33961781]; CADM4 (BioGRID) [PMID 33961781]; CANX (IntAct/BioGRID) [PMID 29568061]; CCDC33 (BioGRID) [PMID 25416956]; CCDC6 (BioGRID) [PMID 35384245]; CD14 (IntAct) [PMID 20860622]; CEP44 (IntAct/BioGRID) [PMID 25416956]; CX3CL1 (BioGRID) [PMID 33961781]; DAB2 (HPRD) [PMID 11812785]; DLK1 (BioGRID) [PMID 26186194, 33961781]; DLX2 (HPRD) [PMID 11675124]; DNAJA2 (BioGRID) [PMID 33961781]; DNAJC7 (BioGRID) [PMID 33957083]; DPP4 (BioGRID) [PMID 34709727].
DIP2A interacts with DSCAM (IntAct) [PMID 35914814]; EFNB1 (BioGRID) [PMID 33961781]; EFNB2 (IntAct/BioGRID) [PMID 26186194, 28514442, 33961781]; EGFR (BioGRID) [PMID 28065597]; EMD (BioGRID) [PMID 34079125]; EPHB2 (IntAct/BioGRID) [PMID 35384245]; FGFR1 (IntAct/BioGRID) [PMID 35384245]; FGFR4 (IntAct/BioGRID) [PMID 35384245]; FST (IntAct) [PMID 20860622]; FSTL1 (IntAct) [PMID 20860622]; GFAP (IntAct) [PMID 32814053]; GPATCH2L (IntAct/BioGRID) [PMID 25416956]; H1-5 (IntAct/BioGRID) [PMID 30021884]; HAVCR2 (IntAct/BioGRID) [PMID 28514442, 33961781]; HCST (BioGRID) [PMID 33961781]; HSPA8 (IntAct/BioGRID) [PMID 29568061]; IFITM1 (BioGRID) [PMID 34709727]; IFITM3 (BioGRID) [PMID 34709727]; IL20RA (IntAct/BioGRID) [PMID 28514442, 33961781]; INHBA (IntAct) [PMID 20860622]; IQUB (IntAct/BioGRID) [PMID 32296183]; JMJD6 (IntAct/BioGRID) [PMID 23455924]; KCNE3 (BioGRID) [PMID 33961781]; KRAS (BioGRID) [PMID 34079125]; LAMTOR1 (BioGRID) [PMID 34079125].
DIP2A interacts with LCK (BioGRID) [PMID 34079125]; LMNB2 (BioGRID) [PMID 33961781]; LPCAT1 (IntAct/BioGRID) [PMID 26186194, 28514442, 33961781]; MANSC1 (IntAct/BioGRID) [PMID 28514442, 33961781]; MBIP (IntAct/BioGRID) [PMID 25416956]; MCC (BioGRID) [PMID 33961781]; MFN2 (BioGRID) [PMID 32877691]; MRGBP (BioGRID) [PMID 18218781]; NTRK3 (IntAct/BioGRID) [PMID 35384245]; NXF1 (BioGRID) [PMID 22658674]; OC90 (BioGRID) [PMID 33961781]; OPALIN (BioGRID) [PMID 33961781]; PACSIN1 (IntAct) [PMID 31413325]; PCM1 (BioGRID) [PMID 35384245]; PDCD1 (BioGRID) [PMID 33961781]; PPP4R1L (BioGRID) [PMID 33961781]; PRKN (BioGRID) [PMID 35256949]; PRPS2 (BioGRID) [PMID 33961781]; PSME1 (BioGRID) [PMID 33961781]; PSME3 (IntAct/BioGRID) [PMID 25416956]; PTGER3 (IntAct/BioGRID) [PMID 26186194, 28514442, 33961781]; PTGES3 (BioGRID) [PMID 33961781]; PTPN3 (IntAct/BioGRID) [PMID 25416956]; RAC3 (BioGRID) [PMID 31871319]; RET (IntAct/BioGRID) [PMID 35384245].
DIP2A interacts with RHEX (IntAct/BioGRID) [PMID 26186194, 28514442, 33961781]; RHOB (BioGRID) [PMID 34079125]; RHOJ (BioGRID) [PMID 31871319]; RNF123 (BioGRID) [PMID 29676528]; ROR2 (IntAct/BioGRID) [PMID 35384245]; SELE (IntAct/BioGRID) [PMID 28514442, 33961781]; SLC31A1 (BioGRID) [PMID 33961781]; SORBS3 (IntAct/BioGRID) [PMID 25416956]; SPINT2 (BioGRID) [PMID 26186194]; STAC3 (IntAct/BioGRID) [PMID 25416956]; TENT5A (BioGRID) [PMID 33961781]; TEX264 (BioGRID) [PMID 26186194, 33961781]; TGFB1 (IntAct) [PMID 20860622]; TGFBR2 (BioGRID) [PMID 26186194]; THBS3 (IntAct/BioGRID) [PMID 26186194, 28514442, 33961781]; TJP2 (BioGRID) [PMID 34079125]; TLE5 (IntAct/BioGRID) [PMID 25416956]; TMCC2 (IntAct/BioGRID) [PMID 25416956]; TOP3B (BioGRID) [PMID 35748872]; TPCN2 (IntAct/BioGRID) [PMID 28514442, 33961781]; TRIM39 (IntAct/BioGRID) [PMID 25416956]; TRIM52 (BioGRID) [PMID 33961781]; TRIM67 (BioGRID) [PMID 36215168]; TRIP13 (IntAct/BioGRID) [PMID 25416956]; TTC9C (BioGRID) [PMID 33961781].
DIP2A interacts with ZBTB43 (IntAct/BioGRID) [PMID 25416956]; ZNRD2 (IntAct/BioGRID) [PMID 28514442, 33961781].